# MRO

Organism: Homo sapiens
Source: miEAA, NPInter mature

microRNAs (9):
hsa-miR-135a-5p, hsa-miR-135b-3p, hsa-miR-30a-3p, hsa-miR-30b-3p, hsa-miR-30c-1-3p, hsa-miR-30d-3p, hsa-miR-30e-3p, hsa-miR-335-3p, hsa-miR-802
